laminin-111 trimer
Rattus norvegicus, Gene Ontology annotations

A laminin complex composed of alpha1, beta1 and gamma1 polypeptide chains.

Identifier: GO:0005606
Synonyms: laminin-1 complex; laminin-111 complex
Parent terms: is a laminin trimer
Aspect: cellular component
Evidence codes: IDA direct assay; IEA electronic annotation; ISO sequence orthology

Genes annotated directly (3):
- Lama1 (laminin subunit alpha 1): part of, IEA; ISO
- Lamb1 (laminin subunit beta 1): part of, IEA; ISO
- Lamc1 (laminin subunit gamma 1): part of, IDA PMID:8648916; ISO
